Cpaa
Caenorhabditis elegans, Alliance of Genome Resources curated wild-type expression

embryonic cell

Identifier: WBbt:0006516
Parent terms: is a embryonic cell

Genes expressed here (2):
- hlh-2 (Helix-loop-helix protein hlh-2): (Nematoda Life Stage, immunohistochemistry) PMID:9187144
- pal-1 (Homeobox protein pal-1): (Nematoda Life Stage, immunohistochemistry) PMID:11133155
